# decreased Purkinje cell number

Organism: Rattus norvegicus
Source: Rat Genome Database, Mammalian Phenotype annotations

fewer than normal neuronal cells that are located in the interface of the molecular and granular layers of the cerebellar cortex

Genes whose perturbation gives this phenotype (1):
- Slc9a6 (solute carrier family 9 member A6): PMID:34928329

Identifier: MP:0000880
Synonyms: reduced Purkinje cell number
Parent terms: is a abnormal Purkinje cell number; is a decreased neuron number
